HSPBP1 (Homo sapiens): relations recorded in curated interaction databases

HSPBP1 interacts with ABL2 (IntAct/BioGRID) [PMID 28514442]; ACE2 (BioGRID) [PMID 36057605]; ACTR2 (BioGRID) [PMID 22863883, 26344197]; AGFG1 (BioGRID) [PMID 22863883]; AHCY (IntAct) [PMID 28877994]; ALAD (BioGRID) [PMID 22863883]; AMBRA1 (BioGRID) [PMID 30166453]; ANXA11 (BioGRID) [PMID 35271311]; APP (BioGRID) [PMID 21832049]; ARFIP1 (IntAct/BioGRID) [PMID 28514442, 33961781]; ARMC1 (IntAct/BioGRID) [PMID 28514442, 33961781]; ARMC8 (BioGRID) [PMID 29911972]; ASNS (BioGRID) [PMID 26344197]; BAG5 (BioGRID) [PMID 32850835]; BIRC3 (BioGRID) [PMID 30948266]; BRD9 (BioGRID) [PMID 30554943]; CBFB (IntAct/BioGRID) [PMID 31253590, 34591612]; CCDC117 (IntAct/BioGRID) [PMID 28514442]; CCNF (BioGRID) [PMID 36114006]; CDC25C (BioGRID) [PMID 27432908]; CFAP298 (IntAct/BioGRID) [PMID 28514442]; CFTR (IntAct) [PMID 26618866, 36012204]; CLEC16A (BioGRID) [PMID 36538041]; CLK1 (BioGRID) [PMID 26167880]; CLTCL1 (IntAct/BioGRID) [PMID 28514442].
HSPBP1 interacts with CRK (BioGRID) [PMID 19380743]; CSTF1 (BioGRID) [PMID 26344197]; CTTN (IntAct) [PMID 28877994]; CUL3 (BioGRID) [PMID 35563538]; DBNL (BioGRID) [PMID 22863883, 33961781]; DDRGK1 (BioGRID) [PMID 32807901]; DNAJA1 (BioGRID) [PMID 33957083]; DNAJB1 (HPRD) [PMID 9727490]; DNAJC13 (IntAct/BioGRID) [PMID 28514442, 33961781]; DNAJC7 (BioGRID) [PMID 33957083]; DPH2 (IntAct/BioGRID) [PMID 28514442, 33961781]; DRAP1 (BioGRID) [PMID 22863883]; DUSP10 (BioGRID) [PMID 28675297]; EDEM3 (BioGRID) [PMID 28366632]; EDRF1 (IntAct/BioGRID) [PMID 26186194, 28514442, 33961781, 35271311]; EFEMP2 (BioGRID) [PMID 32296183]; EGLN3 (BioGRID) [PMID 26972000]; EIF2A (BioGRID) [PMID 33961781]; ELF1 (IntAct/BioGRID) [PMID 28514442, 33961781]; ELF2 (IntAct/BioGRID) [PMID 26186194, 28514442, 33961781]; ENTR1 (BioGRID) [PMID 29395067]; ERO1A (BioGRID) [PMID 22863883]; ESRP2 (BioGRID) [PMID 33961781]; ESS2 (IntAct/BioGRID) [PMID 28514442]; EVC2 (IntAct/BioGRID) [PMID 26638075].
HSPBP1 interacts with FAN1 (BioGRID) [PMID 27432908]; FASN (BioGRID) [PMID 26344197]; FBXL13 (BioGRID) [PMID 29348145]; FBXO32 (BioGRID) [PMID 33462405]; FKBP10 (BioGRID) [PMID 22863883]; FKBP8 (IntAct/BioGRID) [PMID 25036637]; FLYWCH2 (IntAct/BioGRID) [PMID 28514442, 33961781]; FOXC1 (IntAct/BioGRID) [PMID 28514442]; FOXK1 (BioGRID) [PMID 33961781]; FZR1 (BioGRID) [PMID 33306668]; G6PD (BioGRID) [PMID 35831314]; GAK (IntAct/BioGRID) [PMID 28514442, 33961781]; GARS1 (BioGRID) [PMID 26344197]; GMNN (IntAct/BioGRID) [PMID 28514442]; GON7 (BioGRID) [PMID 22863883]; GPN1 (BioGRID) [PMID 22863883]; GRK6 (IntAct/BioGRID) [PMID 32707033]; GTF3C5 (BioGRID) [PMID 33961781]; HEXIM1 (BioGRID) [PMID 29845934]; HGS (IntAct/BioGRID) [PMID 28514442, 33961781]; HMCES (IntAct/BioGRID) [PMID 28514442, 33961781]; HNRNPL (BioGRID) [PMID 26344197]; HSF1 (IntAct/BioGRID/HPRD) [PMID 9727490, 25036637, 27173435, 28514442, 33961781, 36339263]; HSF2 (IntAct/BioGRID) [PMID 28514442, 33961781]; HSPA1A (BIND/IntAct/BioGRID/HPRD) [PMID 9830037, 15694338, 16713569, 26264872, 33957083, 33961781 and 1 more].
HSPBP1 interacts with HSPA1B (BIND/IntAct/BioGRID/HPRD) [PMID 9830037, 15694338, 16713569, 26264872, 33957083, 33961781 and 1 more]; HSPA1L (BioGRID) [PMID 33957083]; HSPA2 (IntAct/BioGRID/HPRD) [PMID 16189514, 16713569, 25416956, 28514442, 33957083, 33961781 and 1 more]; HSPA4 (BioGRID/HPRD) [PMID 14503850, 19659607]; HSPA5 (IntAct/BioGRID/HPRD) [PMID 19659607, 24473200]; HSPA6 (IntAct/BioGRID) [PMID 26186194, 28514442, 33957083]; HSPA7 (BIND/BioGRID) [PMID 15694338, 16713569, 26264872, 33957083, 33961781, 35271311]; HSPA8 (IntAct/BioGRID/HPRD) [PMID 9830037, 15215316, 16169070, 16189514, 25036637, 25416956 and 6 more]; HSPA9 (BioGRID/HPRD) [PMID 19659607]; IFITM3 (BioGRID) [PMID 34709727]; ILRUN (IntAct/BioGRID) [PMID 28514442]; KBTBD4 (BioGRID) [PMID 33417871, 35379950]; KCNK3 (IntAct) [PMID 36012204]; KRT27 (BioGRID) [PMID 32296183]; LATS2 (IntAct/BioGRID) [PMID 32707033]; LMBR1L (BioGRID) [PMID 31073040]; LPP (BioGRID) [PMID 22863883]; LRIF1 (BioGRID/HPRD) [PMID 16169070, 32296183]; LRRK2 (IntAct) [PMID 31046837]; LRSAM1 (BioGRID) [PMID 22863883]; MAP1LC3B (BioGRID) [PMID 33545068]; MAP2K2 (BioGRID) [PMID 33961781]; MAP2K3 (IntAct/BioGRID) [PMID 31980649]; MAP3K1 (IntAct) [PMID 14743216]; MAP3K7 (IntAct/BioGRID) [PMID 28514442].
HSPBP1 interacts with MAPK4 (IntAct/BioGRID) [PMID 32707033]; MAVS (BioGRID) [PMID 33961781]; MAX (BIND) [PMID 12808131]; MED4 (IntAct/BioGRID) [PMID 25281560]; METAP2 (BioGRID) [PMID 35271311]; METTL14 (BioGRID) [PMID 36597993]; METTL21A (IntAct/BioGRID) [PMID 23349634, 28514442, 33961781]; METTL3 (IntAct/BioGRID) [PMID 29507755]; MKLN1 (IntAct/BioGRID) [PMID 27173435]; NAPA (IntAct) [PMID 28877994]; NAPG (IntAct) [PMID 28877994]; NEDD1 (IntAct/BioGRID) [PMID 28514442, 33961781]; NMD3 (BioGRID) [PMID 26344197]; NOTCH2NLA (IntAct/BioGRID) [PMID 25416956, 31515488]; NRBP2 (IntAct/BioGRID) [PMID 32707033]; NT5C2 (IntAct/BioGRID) [PMID 26186194, 28514442, 33961781]; NTRK1 (BioGRID) [PMID 25921289]; NUP50 (BioGRID) [PMID 26344197]; OGT (BioGRID) [PMID 22863883]; OXSR1 (IntAct/BioGRID) [PMID 32707033]; P3H1 (BioGRID) [PMID 22863883]; PGAM2 (BioGRID) [PMID 33961781]; PGLYRP1 (BioGRID) [PMID 21247889]; PHGDH (IntAct) [PMID 28877994]; PIH1D1 (BioGRID) [PMID 28515276].
HSPBP1 interacts with PLEKHA4 (BioGRID) [PMID 31091453]; PLEKHA7 (IntAct) [PMID 28877994]; POTEF (BioGRID) [PMID 33961781]; PPME1 (BioGRID) [PMID 22863883]; PPP1R13L (BioGRID) [PMID 33961781]; PPP1R7 (BioGRID) [PMID 22863883]; PRNP (IntAct/BioGRID) [PMID 29791485]; PTEN (BioGRID) [PMID 31685992]; PTGES3 (HPRD) [PMID 9727490]; PTPN23 (BioGRID) [PMID 33961781]; PUM1 (BioGRID) [PMID 33961781]; QRICH1 (IntAct/BioGRID) [PMID 28514442, 33961781]; QSER1 (IntAct/BioGRID) [PMID 28514442]; RAC1 (IntAct/BioGRID) [PMID 31980649]; RBM39 (BioGRID) [PMID 28302793]; RIF1 (IntAct) [PMID 16169070]; RIN3 (IntAct/BioGRID) [PMID 32552912]; RPN1 (IntAct) [PMID 28877994]; RPRD1B (IntAct) [PMID 28877994]; RPS4Y1 (BioGRID) [PMID 33961781]; RPSA (IntAct) [PMID 28877994]; RRBP1 (IntAct) [PMID 28877994]; RSPRY1 (IntAct) [PMID 28877994]; RUFY1 (IntAct/BioGRID) [PMID 28514442, 36282215]; SAFB (IntAct) [PMID 28877994].
HSPBP1 interacts with SDC4 (IntAct) [PMID 28877994]; SEC13 (IntAct) [PMID 28877994]; SEC23A (IntAct) [PMID 28877994]; SEC23B (IntAct) [PMID 28877994]; SEC24C (IntAct) [PMID 28877994]; SEH1L (IntAct) [PMID 28877994]; SEMA7A (IntAct) [PMID 28877994]; SEPHS1 (IntAct) [PMID 28877994]; SEPTIN2 (IntAct) [PMID 28877994]; SEPTIN7 (IntAct) [PMID 28877994]; SERPINH1 (IntAct) [PMID 28877994]; SET (IntAct) [PMID 28877994]; SETD1A (IntAct) [PMID 28877994]; SF1 (IntAct/BioGRID) [PMID 28514442, 28877994, 33961781]; SF3A2 (BioGRID) [PMID 33961781]; SF3A3 (IntAct/BioGRID) [PMID 28514442]; SFPQ (IntAct) [PMID 28877994]; SGF29 (IntAct) [PMID 28877994]; SGTA (IntAct) [PMID 28877994]; SH3GL1 (IntAct) [PMID 28877994]; SH3GLB1 (BioGRID) [PMID 22863883]; SH3KBP1 (IntAct) [PMID 28877994]; SHKBP1 (IntAct) [PMID 28877994]; SIPA1L3 (IntAct) [PMID 28877994]; SLBP (IntAct) [PMID 28877994].
HSPBP1 interacts with SMN1 (IntAct) [PMID 28877994]; SMN2 (IntAct) [PMID 28877994]; SMTN (IntAct) [PMID 28877994]; SNRNP70 (IntAct) [PMID 28877994]; SNW1 (IntAct/BioGRID) [PMID 28877994, 33961781]; SNX9 (IntAct) [PMID 28877994]; SORBS1 (IntAct) [PMID 28877994]; SORBS2 (IntAct) [PMID 28877994]; SPINT1 (IntAct) [PMID 28877994]; SPTAN1 (IntAct) [PMID 28877994]; SPTBN1 (IntAct) [PMID 28877994]; SQSTM1 (IntAct) [PMID 28877994]; SRC (IntAct) [PMID 28877994]; SRRM2 (IntAct) [PMID 28877994]; SRRT (IntAct) [PMID 28877994]; SSR1 (IntAct) [PMID 28877994]; STAM (BioGRID) [PMID 33961781]; STIP1 (HPRD) [PMID 9727490]; STOML2 (IntAct) [PMID 28877994]; STON2 (IntAct) [PMID 28877994]; STUB1 (BioGRID) [PMID 15215316, 16207813, 33961781]; SURF2 (BioGRID) [PMID 22863883]; TAB1 (IntAct/BioGRID) [PMID 28514442]; TACC3 (IntAct/BioGRID) [PMID 28514442]; TAF1 (BIND) [PMID 12808131].
HSPBP1 interacts with TBC1D32 (BioGRID) [PMID 32060556]; TGOLN2 (BioGRID) [PMID 35696571]; TNFRSF14 (IntAct) [PMID 17353931]; TNIP2 (BioGRID) [PMID 27609421]; TOM1L1 (BioGRID) [PMID 22863883]; TPRKB (BioGRID) [PMID 22863883]; TRIM67 (BioGRID) [PMID 36215168]; TTC1 (BioGRID) [PMID 33961781]; TUBA1A (IntAct) [PMID 27291054]; TUBB3 (IntAct) [PMID 27291054]; TUBG1 (IntAct/BioGRID) [PMID 29568061]; UBAP2 (IntAct/BioGRID) [PMID 28514442]; UBXN2B (BioGRID) [PMID 26389662]; ULK4 (IntAct/BioGRID) [PMID 32707033]; VCL (BioGRID) [PMID 35271311]; VIM (BioGRID) [PMID 35271311]; WDR4 (BioGRID) [PMID 22863883]; WIPI2 (IntAct) [PMID 20562859]; ZBTB38 (BioGRID) [PMID 29490077]; ZNF503 (IntAct/BioGRID) [PMID 28514442]; ZNF703 (IntAct/BioGRID) [PMID 28514442]; ZPR1 (BioGRID) [PMID 22863883]; ZRANB1 (BioGRID) [PMID 35944360].